Signature: GLP1 PATHWAY
Species: Homo sapiens
Database: PTMsigDB
Category: NetPath pathway sites

Proteins with sites that go up (21):
- RB1 (RB transcriptional corepressor 1): S780 up; S807 up; S811 up
- BAD (BCL2 associated agonist of cell death): S118 up
- RAF1 (Raf-1 proto-oncogene, serine/threonine kinase): S259 up
- STAT5A (signal transducer and activator of transcription 5A): Y694 up; PMID 14565957
- PRKCE (protein kinase C epsilon): S729 up
- GRIN1 (glutamate ionotropic receptor NMDA type subunit 1): S896 up
- STAT3 (signal transducer and activator of transcription 3): S727 up
- EIF2AK2 (eukaryotic translation initiation factor 2 alpha kinase 2): T451 up
- ADD1 (adducin 1): S726 up
- SLC9A3 (solute carrier family 9 member A3): S555 up
- SRC (SRC proto-oncogene, non-receptor tyrosine kinase): Y419 up; Y530 up
- SMAD1 (SMAD family member 1): S463 up; S465 up
- CTNNB1 (catenin beta 1): S675 up
- PRKCA (protein kinase C alpha): S657 up; T638 up
- GSK3A (glycogen synthase kinase 3 alpha): S21 up; Y279 up
- MAPK8 (mitogen-activated protein kinase 8): T183 up; Y185 up
- PLN (phospholamban): S16 up; T17 up
- CDK1 (cyclin dependent kinase 1): Y15 up
- GSK3B (glycogen synthase kinase 3 beta): S9 up; Y216 up
- STAT1 (signal transducer and activator of transcription 1): S708 up
- RPS6 (ribosomal protein S6): S235 up; S236 up; S240 up; S244 up

Proteins with sites that go down (1):
- MAP2K7 (mitogen-activated protein kinase kinase 7): S271 down; T275 down
